CDK7 (cyclin dependent kinase 7)
Homo sapiens, KEA3, GTEx.coexp library

Content: genes co-expressed with the kinase across GTEx samples

Co-expressed genes (300):
A2ML1, ABRAXAS2, ACTL6A, ADPRS, AFG2B, ALYREF, AMMECR1, APLF, APTX, ARF6, ARFGEF1, ATG10, ATG9B, BLZF1, BMAL2, BMS1, C18orf21, C3orf38, C6orf132, CAPNS2, CCDC137, CCDC77, CCNE1, CCT5, CDCA4,
CDCP1, CENPH, CENPL, CENPW, CEP20, CEP76, CERS3, CFAP20DC, CHAF1A, CKAP2, CLCA2, CLPX, CNFN, CNOT1, CNOT11, COPS3, CPSF2, CPSF3, CRYBG1, CRYBG2, CSE1L, CSNK1G1, CSNK2A1, CSTA, CSTF1,
CSTF2, CTR9, CYSRT1, DAPP1, DCAF13, DCTN5, DCUN1D5, DDIAS, DDX28, DENND2C, DENR, DGUOK-AS1, DHX32, DKC1, DLEU1, DNAJC2, DPM1, DR1, DSG1-AS1, DSG3, DTX2, DUSP11, EFL1, EFTUD2, EIF1AD,
EIF5A, EIF6, ENDOU, EPHA1, EPS8L1, ESPL1, ETF1, EVPL, EXOSC3, EXOSC7, EZH2, FAM135A, FBXO34, FBXW10B, FBXW9, FHIP1A, FIP1L1, FKBPL, FRRS1, GALNT1, GAR1, GID8, GJB5, GLE1, GLRX3,
GNA15, GNAI3, GNL2, GPN1, GPR157, GPR87, GRHL1, GRHL3, GTF3C4, HES2, HMGA1, HMGXB4, HOXA1, HSPA14, ILF2, INCENP, INO80C, INTS7, IPPK, IVL, KARS1, KCTD5, KLK11, KLK8, LAD1,
LEO1, LINC00958, LINC02178, LRRC42, LY6D, LYPD3, LYPLA1, MAB21L4, MAPK13, MAPK6, MCM4, MEAK7, MED19, MED31, MED6, METAP1, MFAP1, MGME1, MIOS, MIS18A, MMADHC, MOCS3, MOSPD1, MYCBP, NAA15,
NAA20, NAA35, NCCRP1, NDC1, NIP7, NLRX1, NMU, NOC2L, NOL10, NOP16, NPEPPS, NPM3, NRBP1, NUDT19, NUP37, NUP88, OIP5, OVOL1, OXSR1, PA2G4, PALB2, PDCD11, PGLYRP3, PGM2, PHF5A,
PHLDB3, PIGN, PKP3, PLEKHN1, PLIN3, PLK4, POLE3, POLR1B, POLR1C, POLR2D, POLR3B, PPL, PPP2R2A, PPP4R1, PRC1, PRICKLE3, PRMT5, PRORP, PRPF4, PSMA5, PSMA6, PSMD11, PSME3, PTBP3, PTK6,
PTTG1, PUSL1, PYM1, PYROXD1, RAB10, RAB11A, RAB25, RAB38, RACGAP1, RAD23B, RAD51, RAET1E, RAMAC, RANBP9, RARS1, RCC1, RCOR1, REEP4, RFWD3, RHNO1, RHOV, RIOK1, RIOK3, RMI2, RNF222,
RPL26L1, RRM1, RRP1, S100A14, S100A16, SCEL, SERBP1, SERPINB2, SFN, SLC61A1, SMAGP, SMAP1, SMC4, SNW1, SPRTN, SPTY2D1, SQLE, SSBP1, STMP1, STN1, SULT2B1, TACSTD2, TBC1D22B, TBL3, TFB1M,
THOC3, TICAM1, TIMM29, TIPRL, TMEM102, TMEM154, TMEM40, TMEM69, TMEM79, TMPRSS11F, TNPO3, TOMM22, TOX4, TP53RK, TPRG1, TPRXL, TRIM16, TSG101, TSR1, TTK, TTLL12, TUBA1C, TXN, TXNDC17, UBAC2,
UCHL3, UCK2, USP6NL, USP7, UTP18, VPS25, VPS4B, VSIG10L, VTA1, WAPL, WDR3, WDR43, XPO5, YARS2, YME1L1, YRDC, YTHDF2, ZBTB43, ZDHHC13, ZDHHC5, ZNF185, ZNF416, ZNF543, ZNF770, ZW10
